Organism: Homo sapiens
Source: Harmonizome dataset Pathway Commons Protein-Protein Interactions
Set type: interacting protein
Association: protein-protein associations from low-throughput or high-throughput protein-protein interaction data
Measurement: association by data aggregation

Genes (741):
KPNA2, RPL7, IGF2BP3, CRY1, RPL4, NOP56, DHX33, CLPB, HNRNPF, ETV5, MGME1, CETN3, AGPS, USP49, RBM12B-AS1, BRCA1, CTCF, ACACA, UTP4, LUZP1, EIF3I, SP1, EPPK1, RPS14, MPRIP,
CBLB, TUBB6, HSPA8, CUL2, GNL2, HDAC11, ARHGEF2, MAGED2, HADHB, ZFR, DDX41, TUFM, IPO7, PES1, AURKA, LARS1, DICER1, RPL6, RPS20, TAOK2, EEF1G, YWHAB, ERP44, SEC61A1, CLN6,
SLC25A22, UTP18, ANXA6, EBNA1BP2, GSTM3, LIMA1, ZNF326, RPS7, UGDH, PHGDH, NDUFA8, SLC2A1, AP2M1, RPLP0, SSBP1, TIMMDC1, ARPC2, TP53, ZBTB7B, MICOS13, USP7, YLPM1, DNTTIP2, THYN1, RPL13,
MARK1, RRP12, GATAD2A, TMED10, COPG2, SON, CALU, SPTLC1, MBD3, FSCN1, POLR2A, HSPA5, AP2S1, XPO1, RNF2, STK4, DDX20, ATG2B, ZSWIM8, SACK1B, SF3B3, DAPK3, MYO3B, IRS4, SNX24,
NR2F1, KDELR2, TFAP4, ITPR3, PCMT1, SSR4, TOMM70, DNAJA3, HAX1, ATXN10, MDC1, STAT2, TTC27, DHX9, LIN28B, AKAP8L, YBX2, ACTR2, MCM6, OSBPL8, CEPT1, RACGAP1, FLNB, ATP5MK, THOC2,
SMARCE1, DNAJA4, TINF2, ELAVL1, SYNE2, HJURP, CAPZB, ADNP, CORO1B, RPL18A, USP48, NFATC2, MTA1, CSNK1E, USP10, HNRNPH1, SHC1, ACTG1, MYO1C, KDM1A, HSPA1L, SLC25A42, RPL23A, RNH1, UBP1,
MYL6, TUBA1A, CSNK1D, DDX5, EIF3B, EHMT2, ALDH9A1, USP9Y, SAP130, PDCD2, ELOB, MATR3, PLEC, RPS27, DARS1, HIGD1A, CEBPZ, IQGAP1, TIMM50, SMN2, ALG1, SDF2L1, SNRPD2, NR2F2, VPS13B,
GANAB, RAB1B, H3C2, CANX, SLC25A12, PRKCI, RAI14, ARPC3, ANKRD44, PPP1CB, RFC3, YWHAH, CCT5, GSTM1, MDM2, PWP2, LRRC47, S100A6, HSPA4, RCN1, GLUD1, UCHL1, FAR1, TBL3, RPS9,
DDX27, RBBP7, UPF3B, RCOR2, PRKACA, WRNIP1, GMFB, FKBP5, ARPC4, RB1, KRT18, PARP1, RPLP1, PPP2R5E, GTF2I, OBI1, PPP2CA, CABIN1, SLC25A3, CKAP5, TFCP2, TIPRL, ACTN1, WDR33, SMU1,
GSTP1, VDAC1, STOX2, PDCD11, RCN2, RPL29, AP2B1, CCT6A, TUBB3, SACK1D, DLD, RPS15A, CLOCK, TOPBP1, TUBB4A, ENAH, H4C6, TMOD3, SNAI2, UBE2S, INO80E, RAD50, DOCK6, SLC25A6, ETFA,
SLC25A33, H2BC9, ACTG2, UTP6, RPL35A, GEMIN4, NUDCD1, YWHAG, WDR6, SCO2, VAV3, LMNA, BDH1, VAV2, PSMC5, TECR, FOXK2, ACTN4, LUC7L2, MIDEAS, SNW1, RPS13, MSH6, BAG2, TTF2,
LAGE3, FUCA1, PTBP1, HDAC2, HSP90AA1, FANCI, DDB1, NOTCH1, HNRNPU, GPSM1, DNAJC11, TIMM23, CD59, SLC25A21, GTF3C3, WDR36, SHCBP1, MYH10, RUNX1, BTAF1, LETM1, RPL27A, TERF2, AP2A1, RPL27,
NFIC, CCT2, USP36, ACOT8, MYL12A, SEC13, RUVBL2, SLC7A5, ANXA2, ACTC1, DDX6, AGK, PSMC2, PRMT5, DDX39B, RPL21, NUP133, MARK3, ACTR3, PCNA, HYOU1, PHB1, FOXK1, RCC2, POLE2,
ECH1, TNIP3, EPRS1, NAV3, BAZ1B, TOMM22, PPIA, CCDC85C, CNKSR2, APEX1, HSPBP1, RASSF2, SPTBN1, PPP1R9B, PHB2, KDM6A, CFL1, CLPX, MARS1, ARID1A, PPP5C, HNRNPK, GRK5, TCP1, IGBP1,
SNX22, RPS11, USP9X, RBM8A, EMD, STK3, NFKBIE, RPL5, RARS1, RBM34, SOS1, RPL30, RPL3, CLPP, RBM28, RAN, ANKRD52, AP1B1, STAT3, ACAD11, RPS8, AHCYL2, ATP2A2, RPS3, SAV1,
RPS23, STAG1, SPTAN1, ZZZ3, PFAS, HADHA, SDF4, SNX18, DVL2, TUBB4B, PPM1G, RPL10, PML, DNAJA2, CETN1, MCCC2, UTP14A, NDUFS1, GTF3C1, GRB2, BCLAF1, MOB1B, ADAM22, RPL31, SLC16A1,
SLC25A13, ATAD2, SHMT2, S100A8, PPP1R12A, SRPRB, MAT2A, CYB5R3, HSPA4L, MTA3, ANKRD28, IPO9, SHPRH, SLC25A1, H2AC19, F7, RPLP2, FAM199X, MYH14, WIZ, CORO1C, EIF4A1, SVIL, NUP98, COXFA4,
PABPC1, SEC61B, PRPF6, PSMD3, EIF3H, UTRN, COPA, RPN2, WDR74, SLC3A2, PRKDC, MTCL3, FAM110B, RAB7A, HMGB3, RPS25, CPT1A, MLF2, HSP90AB1, RPS3A, DLST, IMMT, DNAJB6, CDC37, KLHDC3,
SYNPO, PDLIM7, SLC25A4, SNRPF, DPM1, SRSF10, MYH9, WDR1, TUBA4A, KIF11, CDIPT, DST, SRRM2, DNAJA1, YARS2, TBK1, ATP1A1, STIP1, VIM, LRCH2, PRPF8, PER1, MPND, DKC1, RPS18,
PARP2, ZBTB7A, ABLIM3, NPM1, RASAL2, CTTN, PPP2R1B, PLS3, BSG, NUP153, PPP6R2, SMARCB1, UBB, MOB1A, AURKB, FAM110C, TNFAIP3, FLNA, SP3, STUB1, EEF1A1, SRRT, NR2F6, HSD17B12, GTF3C6,
GCN1, SRP14, CETN2, VRK1, SPECC1L, SLC39A7, ATP5PO, RUVBL1, UBC, RPN1, GSN, DDOST, SPECC1, PHIP, MYCBP2, HEATR1, USP20, MYO6, DNAJB2, ECT2, ASPH, MBD2, SLC1A5, SAFB2, SDHA,
MYO18A, EEF2, RHBDD2, ATAD3A, NUCLEOLIN, XAB2, S100A11, MAD2L1, RPL23, LZTR1, SMARCA5, SIRT7, NGEF, SMARCC2, HPF1, POLR2H, BRD7, MCC, ESRRA, CHD4, STK25, RPL12, TIMM13, NEXN, SCIN,
PDCD6, CAD, NDUFA10, DOCK7, HHIP, CAMK2D, CBR1, ELOC, HACD3, LATS1, CDC42EP1, SEC22B, MYO1A, KRT7, FBXO3, PGRMC1, TMEM33, SF3B2, UACA, DNAJB1, RPS26, GRWD1, TUBB2B, TERF2IP, ECPAS,
HNRNPH2, ARPC5, UHRF2, IK, UNC45A, UBR5, GCFC2, DUT, ATP2A3, TPM1, HSPB1, WDR3, TUBA1B, CCT4, KRT8, LRRFIP2, PCBP2, RPL18, YEATS2, XPOT, MTA2, FKBP8, FLII, HMMR, SMC4,
SLC25A10, NONO, ABLIM1, PKM, GLDC, TUBB, TARS2, GCDH, MAGED1, SLC25A19, HMGB2, AP1G1, PELO, PAXBP1, CCT3, FARP2, PRDX4, HSPD1, LRCH1, CFL2, EGFR, THRAP3, AIFM1, GTF3C5, RPS16,
HNRNPA2B1, ZHX3, AKAP8, NUP85, SACK1H, CRLF3, NUP205, YBX3, POLR2B, PTPN11, XRCC6, TUBA1C, PKNOX1, STT3A, RPL36, IFIH1, FAF2, PRDM16, VCP, HNRNPM, IFRD2, PNN, ADRM1, RBM45, EIF4A3,
CHRAC1, DYNLL1, EHMT1, SSR3, SEC16A, TRIM28, TRAP1, USP44, TFCP2L1, IARS1, SLC25A11, RPL26, SMC1A, NUP93, PPP2R5C, PPAN, IMPDH2, RBM14, USF2, LYPLAL1, ARPC1A, SLC38A12, ATP5F1A, AP2A2, MTHFD2,
RPS5, BEND3, LRPPRC, GEMIN2, SERPINH1, MYO1B, ESYT2, DNAJB11, RPL24, IKZF1, SRP9, SIN3B, SF3A1, HNRNPA1, H1-10, ATP5F1C, HSPH1, NOP2, HUWE1, PPP6C, PPIB, STAT1, TMPO, WDR5, PAWR,
SMC3, ATP5MF, TPM2, PRDX1, SSR1, COPB1, DBN1, HTRA1, RBM22, ZMYM2, ARID2, OSGEP, TFIP11, POLDIP2, PPP3CA, RIF1, SUGT1, MARK2, AHCYL1, ZNF335, CCM2L, KRR1, KRT17, RPS28, DNTTIP1,
ILF3, ERLIN2, MAIP1, CTBP1, HDAC1, PPP6R1, PI4KA, ACIN1, MDN1, NFIA, LMO7, XPO5, TRAFD1, HMGB1, ZNF462, USP21

Set: PPP6R3
protein phosphatase 6, regulatory subunit 3. Protein phosphatase regulatory subunits, such as SAPS3, modulate the activity of protein phosphatase catalytic subunits by restricting substrate specificity, recruiting substrates, and determining the intracellular localization of the holoenzyme. SAPS3 is a regulatory subunit for the protein phosphatase-6 catalytic subunit (PPP6C; MIM 612725) (Stefansson and Brautigan, 2006 [PubMed 16769727]).[supplied by OMIM, Nov 2010] (NCBI Entrez Gene Database, 55291)
Link: http://www.ncbi.nlm.nih.gov/gene/55291
